Organism: Canis lupus familiaris
Source: Gene Ontology annotations
Aspect: biological process
Evidence codes: IEA electronic annotation

Genes annotated directly: involved in, IEA (4):
- ABCB8 (ATP binding cassette subfamily B member 8)
- CCDC51 (coiled-coil domain containing 51)
- GHITM (growth hormone inducible transmembrane protein)
- LETM1 (leucine zipper and EF-hand containing transmembrane protein 1)

GO term: mitochondrial potassium ion transmembrane transport
The process in which a potassium ion is transported across a mitochondrial membrane, into or out of the mitochondrion.
Identifier: GO:0140141
Parent terms: is a potassium ion transmembrane transport
